Set: PMC5610219 F2
Species: Homo sapiens
Database: Enrichr library PFOCR Pathways 2023
Study: PMC5610219
Set type: genes read from a pathway figure of a published paper
Resource: https://pfocr.wikipathways.org/

Genes (9):
- AGO1 (argonaute RISC component 1)
- AGO2 (argonaute RISC catalytic component 2)
- AGO3 (argonaute RISC catalytic component 3)
- AGO4 (argonaute RISC component 4)
- DROSHA (drosha ribonuclease III)
- NTS (neurotensin)
- PHAX (phosphorylated adaptor for RNA export)
- XPO1 (exportin 1)
- XPO5 (exportin 5)
